microRNA set: MEIS1
Species: Homo sapiens
Database: miEAA, TransmiR Transcription factors precursor

microRNAs (9):
hsa-mir-135a-2 hsa-mir-196b hsa-mir-21 hsa-mir-320b-2 hsa-mir-3692 hsa-mir-4799 hsa-mir-623 hsa-mir-629 hsa-mir-7160
